Disease: Joubert syndrome 21
Species: Xenopus laevis
Database: Alliance of Genome Resources disease annotations
Description: A Joubert syndrome that has material basis in homozygous or compound heterozygous mutation in the CSPP1 gene on chromosome 8q13.
Identifier: DOID:0110990
Synonyms: CSPP1-RELATED CONDITION; CSPP1-RELATED DISORDERS; JBTS21
Parent terms: is a Joubert syndrome
Evidence codes: IEA electronic annotation

Associated genes (1):
- cspp1.L (centrosome and spindle pole associated protein 1 L homeolog): implicated via orthology, IEA based on CSPP1 (Hsa)
